TG(16:1(9Z)/18:0/18:1(9Z))[iso6]
Homo sapiens, Harmonizome dataset HMDB Metabolites of Enzymes

Link: http://www.hmdb.ca/metabolites/HMDB05423
Set type: metabolite
Association: protein-metabolite associations by manual literature curation
Measurement: association by literature curation

Genes (30):
- CPT2 (carnitine palmitoyltransferase 2)
- PNPLA3 (patatin like domain 3, 1-acylglycerol-3-phosphate O-acyltransferase)
- DGAT2 (diacylglycerol O-acyltransferase 2)
- LIPA (lipase A, lysosomal acid type)
- PLIN4 (perilipin 4)
- CPT1B (carnitine palmitoyltransferase 1B)
- LIPC (lipase C, hepatic type)
- PNPLA2 (patatin like domain 2, triacylglycerol lipase)
- P4HB (prolyl 4-hydroxylase subunit beta)
- APOC2 (apolipoprotein C2)
- MOGAT3 (monoacylglycerol O-acyltransferase 3)
- PNLIPRP2 (pancreatic lipase related protein 2 (gene/pseudogene))
- PNPLA4 (patatin like domain 4, phospholipase and triacylglycerol lipase)
- CEL (carboxyl ester lipase)
- CPT1A (carnitine palmitoyltransferase 1A)
- PNLIPRP1 (pancreatic lipase related protein 1)
- PLB1 (phospholipase B1)
- GPAT3 (glycerol-3-phosphate acyltransferase 3)
- PNLIP (pancreatic lipase)
- LIPF (lipase F, gastric type)
- MOGAT2 (monoacylglycerol O-acyltransferase 2)
- LIPG (lipase G, endothelial type)
- MGLL (monoglyceride lipase)
- MOGAT1 (monoacylglycerol O-acyltransferase 1)
- LPL (lipoprotein lipase)
- PNLIPRP3 (pancreatic lipase related protein 3)
- CES1 (carboxylesterase 1)
- MTTP (microsomal triglyceride transfer protein)
- DGAT1 (diacylglycerol O-acyltransferase 1)
- LIPE (lipase E, hormone sensitive type)
